Organism: Xenopus laevis
Source: Gene Ontology annotations
Aspect: biological process
Evidence codes: IEA electronic annotation

Genes annotated directly (1):
- lrig3.S (leucine-rich repeats and immunoglobulin like domains 3 S homeolog): acts upstream of or within, IEA

Further genes annotated to more specific terms (1):
slc44a4.L

GO term: otolith morphogenesis
The process in which the anatomical structures of an otolith are generated and organized.
Identifier: GO:0032474
Parent terms: is a embryonic morphogenesis; part of inner ear morphogenesis; part of otolith development
Child terms with annotated genes: otolith formation (1)
